Transcription factor: ZNF644 (zinc finger protein 644)
Species: Homo sapiens
Database: ChEA3 tissue library, colon
Content: genes co-expressed with the factor in samples of this tissue

Co-expressed genes (300):
PHF3, BDP1, CHD1, RIF1, MED13, MLH3, ZZZ3, NBAS, ALMS1, CEP192, SCAF8, RANBP2, TBL1XR1, PCM1, ARID2, RALGAPA1, TRIM33, PHIP, SLK, ARHGAP5, LRBA, SMARCAD1, SNX13, LARP1B, DICER1,
MARCHF7, VWA8, UBE3A, UBA6, USP34, MGA, ASCC3, ZBED6, SETX, ATR, BRAF, RAPGEF6, SMC5, ZNF148, ZFYVE16, ERCC6L2, PBRM1, MIS18BP1, SP3, ZNF587B, CEP295, SENP6, CEP350, ATRX, RAD50,
HECTD1, TRIP12, USP24, KDM5A, WAPL, ZNF460, ZNF800, DMXL1, TPR, BIRC6, TRIP11, UBR1, CAND1, ASH1L, PPP6R3, BLTP1, PTAR1, MKLN1, REV1, LTN1, PDS5A, KNL1, TTC3, ZMYM1, ZNF292,
RNF169, ZFP62, AQR, ZNF451, NSD1, BRWD1, AASDH, NEMF, ARAP2, INVS, BCLAF1, KIF20B, ZNF407, GOLGA4, USP25, ZNF680, ZBTB41, ZNF443, CENPC, BPTF, TASOR, N4BP2, THOC2, BRCA2, CRYBG3,
PPP1R9A, MYO9A, CWF19L2, CDC40, VPS13A, NIPBL, MSH3, TTC21B, PDZD8, NUFIP2, CEP290, SRBD1, TASOR2, USP47, MYCBP2, MDN1, ZNF782, ASPM, OPA1, LCORL, AC096949.1, CCSER1, CENPE, ZNF236, FAT1,
RP11-608O8.2, SLF2, RAB3GAP2, ARL5A, SACK1B, TOPORS, PRR14L, NSFP1, NF1, ATAD5, MTREX, AC026348.1, UBR5, ZNF252P, METTL21AP1, CRYZP1, RB1CC1, MYSM1, PIK3C2A, NAA35, INO80, U2SURP, TPP2, MAP3K4, MATR3,
ZNF484, ECPAS, PANK3, AHCTF1, ZNF33A, SYNE2, BRD10, CPSF6, RBM15, ANKRD17, ATE1, VPS8, NHLRC2, PRP4K, EPC2, HBS1L, TGS1, CLOCK, RO60, ZNF510, TAS2R43, SMC6, ZNF207, PUM1, BTAF1,
MIB1, FBXO28, ICE1, KIF24, CLTC, ZMYM2, KIF5B, PHF14, MORC3, CNOT1, RLIM, GAS2L3, UHMK1, LRP6, SPICE1, TAS2R63P, RP11-506H20.2, TNPO1, ERBIN, SLC38A1, STAG1, G2E3, ZNF776, ANKRD36C, NFXL1,
BLTP3B, TMEM161B, FANCM, BOD1L1, UBN2, AP3B1, CEP120, EXOC4, UTP20, ZNF24, ANAPC1, RBAK, EXOC5, AHI1, CHD6, RASA1, NAA25, BRIP1, CARNMT1, KTN1, SPG11, RSBN1, BRWD3, ZCCHC7, MIOS,
RP11-174F8.1, AC092881.1, CSPP1, ANKRD13C, DNAJC13, FOCAD, TAS2R31, WDR36, RC3H2, TCF20, TRPM7, IDE, TLK2, ABCA11P, ATAD2B, CDC73, PCF11, CHD9, WASHC4, ZFX, CPAP, HELZ, TRAPPC8, BARD1, AGFG1,
VPS41, ZC3H11A, GPR22, USP45, ZFYVE9, SMCHD1, CLDN20, ARFGEF1, SOCS6, PIKFYVE, ZNF780B, WRN, MTF2, FKTN, FNIP1, MAP3K7, FASTKD2, AGGF1, CCDC66, ERCC6, MAN1A2, RP11-162G10.1, GPR180, SCLT1, CHML,
RP11-18B3.2, DNAJB14, ARHGEF12, RAD18, SRPK1, KIAA0753, ZNF721, FSBP, JMJD1C, REST, AKAP9, MAP3K2, CPLANE1, XPO4, PARD3, CDK13, AC002543.2, WDFY3, NCKAP1, TAS2R18P, TAS2R30, GNPDA2, CEP70, IBTK, RP11-225N10.3
